# AMD1

Organism: Homo sapiens
Source: Harmonizome dataset Pathway Commons Protein-Protein Interactions
Set type: interacting protein
Association: protein-protein associations from low-throughput or high-throughput protein-protein interaction data
Measurement: association by data aggregation

adenosylmethionine decarboxylase 1. This gene encodes an important intermediate enzyme in polyamine biosynthesis. The polyamines spermine, spermidine, and putrescine are low-molecular-weight aliphatic amines essential for cellular proliferation and tumor promotion. Multiple alternatively spliced transcript variants have been identified. Pseudogenes of this gene are found on chromosomes 5, 6, 10, X and Y. [provided by RefSeq, Dec 2013] (NCBI Entrez Gene Database, 262)

Genes (5):
ELAVL1, MAX, MYC, TAF1, UBC

Link: http://www.ncbi.nlm.nih.gov/gene/262
